ARAP3 (Homo sapiens): relations recorded in MSigDB transcription factor motif sets

ARAP3 has its expression controlled by ELF2; ETS2; ITGAL; MAZ; PITX2; SMAD1; STAT6.